dystroglycan complex
Homo sapiens, Harmonizome dataset GO Cellular Component Annotations 2015

A protein complex that includes alpha- and beta-dystroglycan, which are alternative products of the same gene; the laminin-binding component of the dystrophin-associated glycoprotein complex, providing a link between the subsarcolemmal cytoskeleton (in muscle cells) and the extracellular matrix. Alpha-dystroglycan is an extracellular protein binding to alpha-laminin and to beta-dystroglycan; beta-dystroglycan is a transmembrane protein which binds alpha-dystroglycan and dystrophin. (Gene Ontology, GO_0016011)

Link: http://amigo.geneontology.org/amigo/term/GO:0016011
Set type: cellular component

Genes (1):
- DAG1 (dystroglycan 1)
